craniosynostosis
Rattus norvegicus, Rat Genome Database disease ontology annotations

A synostosis that results in premature fusion located in skull.

Identifier: DOID:2340
Synonyms: acrocephaly; Brachycephaly; craniostenoses; Craniostenosis; craniosynostoses; Craniosynostosis, nonsyndromic unicoronal
Parent terms: is a synostosis; is a Craniofacial Abnormalities
Child terms with annotated genes: Loeys-Dietz syndrome (12); cranioectodermal dysplasia (7); Baller-Gerold syndrome (1); Beare-Stevenson cutis gyrata syndrome (1); Cole-Carpenter syndrome (2); 3MC syndrome 1 (2); Muenke syndrome (1); craniosynostosis 7 (2); craniosynostosis 6 (1); craniosynostosis 2 (1); craniosynostosis 1 (2); craniosynostosis 3 (10); craniosynostosis 4 (1); brachycephaly, trichomegaly, and developmental delay (1); craniosynostosis-scoliosis syndrome (1); frontonasal dysplasia 2 (1); Antley-Bixler syndrome (3); Jackson-Weiss syndrome (2); C syndrome (1); acrocephalosyndactylia (8); Crouzon syndrome (30); Craniosynostosis with Ectopia Lentis (1); Fine-Lubinsky Syndrome (3); Scaphocephaly, Maxillary Retrusion, and Impaired Intellectual Development (1); Gillessen-Kaesbach-Nishimura Dysplasia (1); Bohring Syndrome (2); Arthrogryposis, Cleft Palate, Craniosynostosis, and Impaired Intellectual Development (1); Craniosynostosis and Dental Anomalies (1); STRUCTURAL BRAIN ANOMALIES WITH IMPAIRED INTELLECTUAL DEVELOPMENT AND CRANIOSYNOSTOSIS (1); Craniosynostosis 5 (1); Craniosynostosis, Anal Anomalies, and Porokeratosis (1); Shprintzen-Goldberg Craniosynostosis (3); Nonsyndromic Trigonocephaly (2); Craniosynostosis Syndrome, Autosomal Recessive (64)
Evidence codes: IMP mutant phenotype; ISO sequence orthology; ISS sequence or structural similarity

Genes annotated directly (124):
- Arid1b (AT-rich interaction domain 1B): ISO from ClinVar PMID:21801163
- Ppp2r5d (protein phosphatase 2, regulatory subunit B', delta): ISO from ClinVar PMID:25741868
- Magel2 (MAGE family member L2): ISO from ClinVar PMID:25473036
- Efnb1 (ephrin B1): ISO from CTD PMID:15166289; ISO from ClinVar PMID:17576681
- Rab23 (RAB23, member RAS oncogene family): ISO from ClinVar PMID:25741868
- Cyp26b1 (cytochrome P450, family 26, subfamily b, polypeptide 1): ISO from ClinVar PMID:25741868
- Amer1 (APC membrane recruitment protein 1): ISO from ClinVar PMID:25741868
- Map1b (microtubule-associated protein 1B): ISO from ClinVar PMID:25741868
- Cit (citron rho-interacting serine/threonine kinase): ISO from ClinVar PMID:25741868
- Smad6 (SMAD family member 6): ISO from CTD; ISO from ClinVar PMID:25741868
- Gnas (GNAS complex locus): ISO from ClinVar PMID:11600516
- Ezh1 (enhancer of zeste 1 polycomb repressive complex 2 subunit): ISO from ClinVar PMID:25741868
- Tgfbr1 (transforming growth factor, beta receptor 1): ISO from ClinVar PMID:25741868
- Ezh2 (enhancer of zeste 2 polycomb repressive complex 2 subunit): ISO from CTD PMID:26424790
- Msx1 (msh homeobox 1): ISO from ClinVar PMID:25741868
- Axin2 (axin 2): ISO from ClinVar PMID:25741868; ISS from MouseDO
- Kmt2a (lysine methyltransferase 2A): ISO from ClinVar PMID:25741868
- Tbx6 (T-box transcription factor 6): ISO from ClinVar PMID:28492532
- Kmt5b (lysine methyltransferase 5B): ISO from ClinVar PMID:25741868
- Ahdc1 (AT hook, DNA binding motif, containing 1): ISO from ClinVar PMID:25741868
- Epg5 (ectopic P-granules 5 autophagy tethering factor): ISO from ClinVar PMID:25741868
- Kcnq2 (potassium voltage-gated channel subfamily Q member 2): ISO from ClinVar PMID:25741868
- Trpm3 (transient receptor potential cation channel, subfamily M, member 3): ISO from ClinVar PMID:25741868
- Bap1 (BRCA1 associated deubiquitinase 1): ISO from ClinVar PMID:25741868
- Il11ra1 (interleukin 11 receptor subunit alpha 1): ISO from ClinVar PMID:25741868
- Tgfb3 (transforming growth factor, beta 3): ISO from ClinVar PMID:25741868
- Zic1 (Zic family zinc finger 1): ISO from CTD; ISO from ClinVar PMID:25741868
- Comp (cartilage oligomeric matrix protein): ISO from ClinVar PMID:25741868
- Mecp2 (methyl CpG binding protein 2): ISO from ClinVar PMID:10508514
- Nfia (nuclear factor I/A): ISO from ClinVar PMID:25741868
- Huwe1 (HECT, UBA and WWE domain containing E3 ubiquitin protein ligase 1): ISO from ClinVar PMID:25741868
- Fgfr2 (fibroblast growth factor receptor 2): ISO from ClinVar PMID:10067911; ISO from ClinVar PMID:10076886; ISO PMID:14499350; 4 more
- Vars2 (valyl-tRNA synthetase 2, mitochondrial): ISO from ClinVar PMID:25741868
- Afg2a (AAA ATPase AFG2A): ISO from ClinVar PMID:25741868
- Pmpca (peptidase, mitochondrial processing subunit alpha): ISO from ClinVar PMID:25741868
- Wdr44 (WD repeat domain 44): ISO from ClinVar PMID:25741868
- Tbck (TBC1 domain containing kinase): ISO from ClinVar PMID:25741868
- Tlk2 (tousled-like kinase 2): ISO from ClinVar PMID:29861108
- Trio (trio Rho guanine nucleotide exchange factor): ISO from ClinVar PMID:25741868
- Dhrs3 (dehydrogenase/reductase 3): ISO from ClinVar PMID:25741868
- Lama2 (laminin subunit alpha 2): ISO from ClinVar PMID:18700894
- Nell1 (neural EGFL like 1): IMP PMID:12235118; ISO from CTD PMID:14672347
- Tcf12 (transcription factor 12): ISO from CTD PMID:23354436; ISO from ClinVar PMID:23354436
- Satb2 (SATB homeobox 2): ISO from ClinVar PMID:25741868
- Gsk3a (glycogen synthase kinase 3 alpha): ISO from ClinVar PMID:28492532
- Dock7 (dedicator of cytokinesis 7): ISO from ClinVar PMID:17576681
- Man2b1 (mannosidase, alpha, class 2B, member 1): ISO from ClinVar PMID:21505070
- Armc9 (armadillo repeat containing 9): ISO from ClinVar PMID:25741868
- Myh7 (myosin heavy chain 7): ISO from ClinVar PMID:25741868
- Igf1r (insulin-like growth factor 1 receptor): ISO from ClinVar PMID:25741868
- Erf (Ets2 repressor factor): ISO from ClinVar PMID:17576681; ISO from CTD PMID:23354439; ISO from ClinVar PMID:23354439
- Gldc (glycine decarboxylase): ISO from ClinVar PMID:25741868
- Ift122 (intraflagellar transport 122): ISO from CTD PMID:20493458; ISO from ClinVar PMID:23826986
- Kynu (kynureninase): ISO from ClinVar PMID:25741868
- Actg1 (actin, gamma 1): ISO from ClinVar PMID:25741868
- Flna (filamin A): ISO from ClinVar PMID:25741868; ISO PMID:25873011
- Cdkl5 (cyclin-dependent kinase-like 5): ISO from ClinVar PMID:16330482; ISO from ClinVar PMID:18414213
- Foxg1 (forkhead box G1): ISO from ClinVar PMID:28492532
- Cacna1a (calcium voltage-gated channel subunit alpha1 A): ISO from ClinVar PMID:10987655
- Por (cytochrome p450 oxidoreductase): ISO from ClinVar PMID:14758361
- Ehmt1 (euchromatic histone lysine methyltransferase 1): ISO from ClinVar PMID:25741868
- Lmna (lamin A/C): ISO from ClinVar PMID:10080180
- Lrp5 (LDL receptor related protein 5): ISO from ClinVar PMID:25741868
- Ctsk (cathepsin K): ISO from ClinVar PMID:10074491
- Rnaseh2a (ribonuclease H2, subunit A): ISO from ClinVar PMID:25741868
- Fgd1 (FYVE, RhoGEF and PH domain containing 1): ISO from ClinVar PMID:14560308
- Ddx3x (DEAD-box helicase 3, X-linked): ISO from ClinVar PMID:22722829
- Alx4 (ALX homeobox 4): ISO from CTD
- Chd4 (chromodomain helicase DNA binding protein 4): ISO from ClinVar PMID:25741868
- Bbs9 (Bardet-Biedl syndrome 9): ISO from CTD PMID:23160099 | susceptibility, ISO PMID:23160099
- Cacna1s (calcium voltage-gated channel subunit alpha1 S): ISO from ClinVar PMID:25741868
- Rps6ka3 (ribosomal protein S6 kinase A3): ISO from ClinVar PMID:16199547
- Kras (KRAS proto-oncogene, GTPase): ISO from ClinVar PMID:17056636
- Slc35a2 (solute carrier family 35 member A2): ISO from ClinVar PMID:25741868
- Creld1 (CRELD disulfide isomerase 1): ISO from ClinVar PMID:25741868
- Nog (noggin): treatment, ISO PMID:19627528
- Trpm4 (transient receptor potential cation channel, subfamily M, member 4): ISO from ClinVar PMID:21887725
- Ctnna1 (catenin alpha 1): ISO from ClinVar PMID:25741868
- Fgfr1 (Fibroblast growth factor receptor 1): ISO from CTD; ISO from ClinVar PMID:10629055; ISO PMID:10942429
- Fgfr3 (fibroblast growth factor receptor 3): ISO from ClinVar PMID:10053006; ISO from ClinVar PMID:10094188; ISO PMID:11467490
- Bcl11b (BCL11 transcription factor B): ISO from ClinVar PMID:25741868
- C2cd3 (C2 domain containing 3 centriole elongation regulator): ISO from ClinVar PMID:25741868
- Sptan1 (spectrin, alpha, non-erythrocytic 1): ISO from ClinVar PMID:25741868
- Runx2 (RUNX family transcription factor 2): ISO from ClinVar PMID:25741868
- Wdr35 (WD repeat domain 35): ISO from CTD PMID:20817137
- Prkar1a (protein kinase cAMP-dependent type I regulatory subunit alpha): ISO from ClinVar PMID:21651393
- Cltc (clathrin heavy chain): ISO from ClinVar PMID:25741868
- Hnrnpk (heterogeneous nuclear ribonucleoprotein K): ISO from ClinVar PMID:25741868
- Nipbl (NIPBL, cohesin loading factor): ISO from ClinVar PMID:15318302
- Pacs1 (phosphofurin acidic cluster sorting protein 1): ISO from ClinVar PMID:25741868
- Twist1 (twist family bHLH transcription factor 1): ISO from ClinVar PMID:10094188; ISO from ClinVar PMID:10649491; ISO from CTD PMID:12221714; 1 more
- Nav3 (neuron navigator 3): ISO from ClinVar PMID:25741868
- Pogz (pogo transposable element derived with ZNF domain): ISO from ClinVar PMID:25741868
- Setd5 (SET domain containing 5): ISO from ClinVar PMID:25741868
- Fbn1 (fibrillin 1): ISO from ClinVar PMID:25741868
- Col4a1 (collagen type IV alpha 1 chain): ISO from ClinVar PMID:25741868
- Kat6a (lysine acetyltransferase 6A): ISO from ClinVar PMID:25741868
- Slc39a14 (solute carrier family 39 member 14): ISO from ClinVar PMID:25741868
- Bcor (BCL6 co-repressor): ISO from ClinVar PMID:25741868
- Pqbp1 (polyglutamine binding protein 1): ISO from ClinVar PMID:25741868
- Frem1 (Fras1 related extracellular matrix 1): ISO from CTD
- Asxl3 (ASXL transcriptional regulator 3): ISO from ClinVar PMID:25741868
- Cdkl2 (cyclin dependent kinase like 2): ISO from ClinVar PMID:25741868
- Cacna2d1 (calcium voltage-gated channel auxiliary subunit alpha2delta 1): ISO from ClinVar PMID:25741868
- Nsd2 (nuclear receptor binding SET domain protein 2): ISO from ClinVar PMID:25741868
- Alpl (alkaline phosphatase, biomineralization associated): ISO from ClinVar PMID:25741868
- Naa15 (N(alpha)-acetyltransferase 15, NatA auxiliary subunit): ISO from ClinVar PMID:23665959
- H3f3a (H3.3 histone A): ISO from ClinVar PMID:25741868
- Galt (galactose-1-phosphate uridylyltransferase): ISO from ClinVar PMID:25741868
- Chd7 (chromodomain helicase DNA binding protein 7): ISO from ClinVar PMID:16169932
- Pax3 (paired box 3): ISO from ClinVar PMID:25741868
- Tanc2 (tetratricopeptide repeat, ankyrin repeat and coiled-coil containing 2): ISO from ClinVar PMID:25741868
- Trpv6 (transient receptor potential cation channel, subfamily V, member 6): ISO from ClinVar PMID:25741868
- Cul4b (cullin 4B): ISO from ClinVar PMID:10978355
- Puf60 (poly-U binding splicing factor 60): ISO from ClinVar PMID:25741868
- Pomt2 (protein-O-mannosyltransferase 2): ISO from ClinVar PMID:17576681
- Flt4 (Fms related receptor tyrosine kinase 4): ISO from ClinVar PMID:19002718
- Bmp2 (bone morphogenetic protein 2): ISO from CTD PMID:23160099
- Tbx2 (T-box transcription factor 2): ISO from ClinVar PMID:25741868
- Msx2 (msh homeobox 2): ISO PMID:8968743; ISS from MouseDO
- Crebbp (CREB binding lysine acetyltransferase): ISO from ClinVar PMID:25741868
- Tafazzin (tafazzin, phospholipid-lysophospholipid transacylase): ISO from ClinVar PMID:25741868
- Inpp5k (inositol polyphosphate-5-phosphatase K): ISO from ClinVar PMID:25741868
- Ptpn11 (protein tyrosine phosphatase, non-receptor type 11): ISO from ClinVar PMID:11992261

Genes annotated directly: ISO from ClinVar (24):
Kmt2d, Mboat7, Ophn1, Kat6b, Nrxn1, Ankrd11, Col27a1, Sin3a, Mtor, Rac1, Unc80, Taf1, Cep63, Med13l, Nrxn3, Snrnp200, Wdr26, Nfix, Atrx, Basp1, Mbd5, Tcf4, Phip, Las1l

Further genes annotated to more specific terms (102):
Abca3 Acox1 Actb Adamtsl4 Adgrv1 Ago2 Alg9 Ash1l Asxl1 Bag2 Cd96 Cdc45 Cdk13 Chaf1a Cilk1 Cnpy2 Col9a3 Colec11 Cplane1 Csf1r Cyp51 Dchs1 Dhodh Dmd Ednra
Eftud2 Ep300 Fbn2 Foxi3 Frk Gja1 Gli2 Gli3 Gpc4 Grin2b Hapln2 Hdlbp Ift140 Ift43 Kansl1 Kif1a Kifbp Klhl7 Kmt2c Leo1 Lmbr1 Masp1 Med25 Megf8 Mmachc
Myh3 Mylk Nbas Nek9 Npr2 Ogt P4hb Pax1 Polr1a Polr1b Polr1c Polr1d Ppp3ca Prmt7 Prrx1 Psmd12 Ptch1 Recql4 Rnu12 Rps23 Rps28 Ryr1 Sall1 Scn2a Sec24d
Sf3b2 Sf3b4 Shh Ski Slc39a13 Smad2 Smad3 Sox11 Spag17 Specc1l Stat3 Tcof1 Tfap2b Tgfb2 Tgfbr2 Tgm1 Tmpo Trit1 Trps1 Trrap Tsr2 Tuba1b Wdr19 Zfp462 Zic3
Zswim6 Zyg11b
